Organism: Mus musculus
Source: PathWhiz, Enrichment Map gene sets
Note: members projected from human orthologs

Genes (12):
Ahcy, Cth, Papss1, Ggt1, Mars1, Mat2b, Mettl6, Slc39a8, Scly, Mat2a, Cbs, Sephs2

Pathway: Selenoamino Acid Metabolism
Identifier: PW000007
